Life stage: 413 min post first-cleavage Ce
Species: Caenorhabditis elegans
Database: WormBase development annotations
Description: The time period encompassing the 413rd minute post first cleavage at 20 Centigrade with respect to Sulston's lineage tree.
Identifier: WBls:0000524
Parent terms: is a occurrent; is a C. elegans life stage occurring during comma embryo; part of comma embryo Ce

Genes expressed at this stage: WBPaper00040986 (56):
tps-2, tbx-8, rbm-26, nhr-23, C50F7.5, ceh-21, madf-10, nhr-49, sdz-28, egl-27, die-1, dhhc-10, myrf-2, mnm-2, swsn-7, zip-8, pal-1, ttx-3, gadr-1, cnd-1, nhr-25, pgp-3, attf-4, elt-1, cep-1,
glp-1, unc-130, ceh-41, ceh-16, moe-3, lin-26, saeg-2, ceh-43, egl-5, nhr-171, eor-1, lsy-27, C25D7.10, nhr-68, mab-5, dsl-1, rad-54.L2, ceh-6, lin-39, ges-1, sup-37, pha-4, alr-1, F21D5.9, nhr-69,
cdc-5L, fkh-4, R144.3, nfyb-1, elt-6, ama-1
